microRNA set: endocardial cushion development
Species: Homo sapiens
Database: miEAA, miRPathDB GO Biological process mature

microRNAs (24):
hsa-miR-101-3p, hsa-miR-128-3p, hsa-miR-130a-3p, hsa-miR-135b-5p, hsa-miR-144-5p, hsa-miR-145-5p, hsa-miR-146a-5p, hsa-miR-181a-5p, hsa-miR-199a-5p, hsa-miR-200c-3p, hsa-miR-203a-3p, hsa-miR-204-5p, hsa-miR-22-3p, hsa-miR-26a-5p, hsa-miR-342-5p, hsa-miR-34a-5p, hsa-miR-34c-5p, hsa-miR-410-3p, hsa-miR-449a, hsa-miR-452-5p, hsa-miR-4693-5p, hsa-miR-543, hsa-miR-561-3p, hsa-miR-5701
